Compound: PD082135
Species: Homo sapiens
Database: Probes & Drugs

Targets (8):
- MET (MET proto-oncogene, receptor tyrosine kinase): biochemical pActivity 5.16
- LYN (LYN proto-oncogene, Src family tyrosine kinase): biochemical pActivity 7.06
- AURKA (aurora kinase A): biochemical pActivity 5.3
- TEK (TEK receptor tyrosine kinase): biochemical pActivity 4.6
- ABL1 (ABL proto-oncogene 1, non-receptor tyrosine kinase): biochemical pActivity 6.96
- KDR (kinase insert domain receptor): biochemical pActivity 9.05
- AURKB (aurora kinase B): biochemical pActivity 6.66
- LCK (LCK proto-oncogene, Src family tyrosine kinase): biochemical pActivity 6.52
